Organism: Macaca mulatta
Source: Gene Ontology annotations
Aspect: biological process
Evidence codes: IEA electronic annotation

Genes annotated directly (1):
- CDH3 (cadherin 3): involved in, IEA

GO term: hair follicle maturation
A developmental process, independent of morphogenetic (shape) change, that is required for a hair follicle to attain its fully functional state.
Identifier: GO:0048820
Parent terms: is a hair cycle process; is a anatomical structure maturation; part of hair follicle development
